# chemokine receptor activity

Organism: Mus musculus
Source: miEAA, miRPathDB GO Molecular function mature

microRNAs (1):
mmu-miR-122-5p
